positive regulation of protein localization to plasma membrane
Macaca mulatta, Gene Ontology annotations

Any process that activates or increases the frequency, rate or extent of protein localization to plasma membrane.

Identifier: GO:1903078
Synonyms: positive regulation of protein localisation in plasma membrane; positive regulation of protein localization in plasma membrane; up regulation of protein localisation in plasma membrane; up regulation of protein localization in plasma membrane; up regulation of protein localization to plasma membrane; up-regulation of protein localisation in plasma membrane
Parent terms: is a regulation of protein localization to plasma membrane; is a positive regulation of protein localization to cell periphery; is a positive regulation of protein localization to membrane
Regulates: positively regulates protein localization to plasma membrane
Child terms with annotated genes: positive regulation of Golgi to plasma membrane protein transport (5); positive regulation of endosome to plasma membrane protein transport (1)
Aspect: biological process
Evidence codes: IBA biological aspect of ancestor; IEA electronic annotation

Genes annotated directly: involved in, IEA (42):
AGR2, AKAP5, AKT1, ARF6, ARHGEF16, ATP2B4, CLIP3, CNPY4, DLG1, DPP10, DSG1, EGFR, EPHA2, EPHA3, GPER1, ITGA3, ITGB1, KIF5B, LGALS3, LRP1, NKD2, PDPK1, PGRMC1, PKP1, PLS1,
PRKACA, PRKCE, PRKCH, PRKCI, PRNP, RAMP3, RANGRF, RHOG, SPTBN1, SQSTM1, STX3, TNF, TREM2, VIL1, WNK3, WNT3A, ZDHHC5

Genes annotated directly: involved in, IBA; IEA (4):
STAC STAC3 CIB1 STAC2

Further genes annotated to more specific terms (5):
- ACSL3 (acyl-CoA synthetase long chain family member 3)
- ATP2C1 (ATPase secretory pathway Ca2+ transporting 1)
- CLN3 (CLN3 lysosomal/endosomal transmembrane protein, battenin)
- CNST (consortin, connexin sorting protein)
- RACK1 (receptor for activated C kinase 1)
